eosinophilic esophagitis
Rattus norvegicus, Alliance of Genome Resources disease annotations

An esophagitis characterized by inflammation involving eosinophils located in esophagus.

Identifier: DOID:13922
Synonyms: EE; EOE1; EOE2; Eosinophilic Chronic Esophagitides; Eosinophilic Chronic Esophagitis; Eosinophilic Esophagitides
Parent terms: is a esophagitis; is a Eosinophilia; is a Immediate Hypersensitivity
Evidence codes: IEA electronic annotation

Associated genes (11):
- Cyp2c66 (cytochrome P450, family 2, subfamily c, polypeptide 66): implicated via orthology, IEA based on CYP2C19 (Hsa)
- Cyp2c24 (cytochrome P450, family 2, subfamily c, polypeptide 24): implicated via orthology, IEA based on CYP2C19 (Hsa)
- Cyp2c6 (cytochrome P450, family 2, subfamily C, polypeptide 6): implicated via orthology, IEA based on CYP2C19 (Hsa)
- Cyp2c55 (cytochrome P450, family 2, subfamily c, polypeptide 55): implicated via orthology, IEA based on CYP2C19 (Hsa)
- Tgfb1 (transforming growth factor, beta 1): implicated via orthology, IEA based on TGFB1 (Hsa)
- Ccl26 (C-C motif chemokine ligand 26): implicated via orthology, IEA based on CCL26 (Hsa)
- Pecam1 (platelet and endothelial cell adhesion molecule 1): marker via orthology, IEA based on PECAM1 (Hsa)
- Ang (angiogenin): marker via orthology, IEA based on ANG (Hsa)
- Cd40lg (CD40 ligand): marker via orthology, IEA based on CD40LG (Hsa)
- Ang2 (angiogenin, ribonuclease A family, member 2): marker via orthology, IEA based on ANG (Hsa)
- Ankrd27 (ankyrin repeat domain 27): implicated via orthology, IEA based on ANKRD27 (Hsa)
